Organism: Mus musculus
Source: miEAA, GO Annotations indirect mature

microRNAs (4):
- mmu-miR-30e-5p
- mmu-miR-503-5p
- mmu-miR-758-3p
- mmu-miR-325-3p

microRNA set: estradiol binding (GO:1903924)
